# doxazosin

Organism: Homo sapiens
Source: DrugCentral

Targets (14):
- ABCB1 (ATP binding cassette subfamily B member 1): pKi 5; transporter
- ADRA1D (adrenoceptor alpha 1D): antagonist; mechanism of action; pKi 8.85; gpcr
- ADRB2 (adrenoceptor beta 2): pKi 5.724; gpcr
- ADRA1B (adrenoceptor alpha 1B): antagonist; mechanism of action; pKi 9.1; gpcr
- KCNH2 (potassium voltage-gated channel subfamily H member 2): pIC50 6.23; ion channel
- HTR2C (5-hydroxytryptamine receptor 2C): pKi 6.545; gpcr
- SLC6A3 (solute carrier family 6 member 3): pKi 6.827; transporter
- ADRA2C (adrenoceptor alpha 2C): pKi 6.55; gpcr
- HTR2B (5-hydroxytryptamine receptor 2B): pKi 6.631; gpcr
- MMP1 (matrix metallopeptidase 1): pIC50 5.24; enzyme
- SLC6A4 (solute carrier family 6 member 4): pKi 5.845; transporter
- ADRA1A (adrenoceptor alpha 1A): antagonist; mechanism of action; pKi 8.8; gpcr
- HLA-A (major histocompatibility complex, class I, A): pKd 4.8; unclassified
- ADRA2A (adrenoceptor alpha 2A): pKi 6.14; gpcr
